IGURATIMOD
Homo sapiens, Harmonizome dataset DGIdb Drug Targets 2026

Link: https://dgidb.org/results?searchType=drug&searchTerms=IGURATIMOD
Set type: drug
Association: protein-drug associations by data aggregation and curation
Measurement: association by data aggregation

Genes (7):
- TRAF3IP2 (TRAF3 interacting protein 2)
- MIF (macrophage migration inhibitory factor)
- NAT2 (N-acetyltransferase 2)
- ABCG2 (ATP binding cassette subfamily G member 2 (JR blood group))
- ABCB1 (ATP binding cassette subfamily B member 1)
- PTGS2 (prostaglandin-endoperoxide synthase 2)
- CYP2C19 (cytochrome P450 family 2 subfamily C member 19)
